Organism: Caenorhabditis elegans
Source: WormBase phenotype annotations

Genes whose perturbation gives this phenotype (24):
- elt-1 (GATA-type domain-containing protein;Transcription factor elt-1): (allele) WB:WBVar00275511
- wve-1 (WH2 domain-containing protein;Wiskott-Aldrich syndrome protein family member): (RNAi) WBPaper00041412
- vab-19 (ANK_REP_REGION domain-containing protein): (allele) WBPaper00006290
- F56A11.14 (ncRNA): (allele) WBPaper00005631
- mig-15 (Serine/threonine-protein kinase mig-15): (allele) WB:WBVar00241556
- apr-1 (Adenomatous polyposis coli protein;Adenomatous polyposis coli protein-related protein 1): (RNAi) WBPaper00002998
- fli-1 (Protein flightless-1 homolog): (RNAi) WBPaper00030927
- cye-1 (G1/S-specific cyclin-E): (allele) WBPaper00004382
- cki-1 (Cyclin-dependent kinase inhibitor 1): (RNAi) WBPaper00026868; (RNAi) WBPaper00031094
- ctr-9 (RNA polymerase-associated protein CTR9): (RNAi) WBPaper00045133
- lat-1 (Latrophilin-like protein 1): (allele) WBPaper00035406
- efn-4 (Ephrin-4): (allele) WBPaper00005631
- nhr-25 (Nuclear hormone receptor family member nhr-25): (RNAi) WBPaper00004124
- leo-1 (RNA polymerase-associated protein LEO1): (RNAi) WBPaper00045133
- pop-1 (Protein pop-1): (RNAi) WBPaper00002998
- pun-1: (allele) WB:WBVar00054647
- hda-1 (Histone deacetylase 1): (RNAi) WBPaper00025192
- nhr-60 (Nuclear hormone receptor family member nhr-60): (RNAi) WBPaper00030774
- cdc-73 (Cell division cycle protein 73): (RNAi) WBPaper00045133
- egl-38 (Paired box protein 5 homolog): (allele) WBPaper00002924
- vab-2 (Ephrin RBD domain-containing protein): (allele) WBPaper00003843
- dapk-1 (Death-associated protein kinase dapk-1;non-specific serine/threonine protein kinase): (allele) WBPaper00033131
- rtfo-1 (RNA polymerase-associated protein RTF1 homolog): (RNAi) WBPaper00045133
- pafo-1 (RNA polymerase II-associated factor 1 homolog): (RNAi) WBPaper00045133

Further genes annotated to more specific terms (79):
- pha-4 (Defective pharyngeal development protein 4)
- dcr-1 (Death-promoting deoxyribonuclease)
- let-7 (ncRNA)
- lin-42 (PAS domain-containing protein;Period protein homolog lin-42)
- spn-4 (RRM domain-containing protein)
- mex-3 (Growth-regulating factor;K Homology domain-containing protein)
- arx-3 (Actin-related protein 2/3 complex subunit)
- cacn-1 (Splicing factor Cactin)
- cdc-42 (Cell division control protein 42 homolog)
- ykt-6 (synaptobrevin family protein)
- lin-4 (ncRNA)
- dyf-18 (Protein kinase domain-containing protein)
- C07H6.10 (ncRNA)
- glp-1 (glp-1/Notch intracellular domain)
- F55A8.7
- lin-28 (Protein lin-28)
- tbx-35 (T-box transcription factor tbx-35)
- mom-4 (Mitogen-activated protein kinase kinase kinase mom-4)
- gex-2 (Cytoplasmic FMR1-interacting protein homolog)
- aph-1 (Gamma-secretase subunit aph-1)
- hbl-1 (C2H2-type domain-containing protein;Hunchback-like protein)
- F59G1.13 (ncRNA)
- ceh-16 (Homeobox protein engrailed-like ceh-16)
- dsh-2 (DiSHevelled related)
- ect-2 (Protein ECT2)
- pal-1 (Homeobox protein pal-1)
- mom-2 (Protein mom-2)
- hmg-4 (FACT complex subunit SSRP1-A)
- aps-1 (AP complex subunit sigma)
- eff-1 (Protein kinase domain-containing protein)
- lin-43
- alg-1 (Protein argonaute-1)
- mog-7 (GCF C-terminal domain-containing protein)
- kin-20 (Casein kinase I isoform delta)
- efl-3 (Transcription factor efl-3)
- lin-32 (Protein lin-32)
- hsp-110 (Heat shock protein 110)
- wrm-1 (Armadillo repeat-containing protein wrm-1)
- mbk-2 (Dual specificity tyrosine-phosphorylation-regulated kinase mbk-2)
- F59G1.12 (ncRNA)
- him-1 (Structural maintenance of chromosomes protein 1)
- dsh-1 (DiSHevelled related)
- let-502 (Rho-associated protein kinase let-502)
- egl-18 (Putative transcription factor egl-18)
- F59G1.10 (ncRNA)
- rack-1 (Small ribosomal subunit protein RACK1)
- cgh-1 (ATP-dependent RNA helicase cgh-1)
- aff-1 (Cell fusion protein aff-1)
- unc-5 (Netrin receptor unc-5)
- let-413 (PDZ domain-containing protein;Protein Scribble homolog let-413)
- skn-1 (BZIP domain-containing protein;Protein skinhead-1)
- bub-1 (Mitotic checkpoint serine/threonine-protein kinase bub-1)
- mig-5 (Segment polarity protein dishevelled homolog mig-5)
- kin-19 (Casein kinase I isoform alpha)
- mdf-2 (HORMA domain-containing protein;Mitotic spindle assembly checkpoint protein MAD2A)
- lin-26 (Transcription factor lin-26)
- pos-1 (RNA-binding protein pos-1)
- mex-6 (Zinc finger protein mex-6)
- hmr-1 (Cadherin-related hmr-1)
- die-1 (C2H2-type domain-containing protein)
- lit-1 (Serine/threonine kinase NLK)
- lin-41 (Protein lin-41)
- arx-1 (Actin-related protein 3)
- bcl-7 (BCL7-like protein)
- xpo-1 (Exportin-1 C-terminal domain-containing protein;Importin N-terminal domain-containing protein)
- aph-2 (Nicastrin)
- sea-2 (Signal element on autosome protein 2)
- mex-5 (Zinc finger protein mex-5)
- T21E12.6 (ncRNA)
- lag-1 (Suppressor of hairless protein homolog)
- tiam-1 (DH domain-containing protein)
- dmd-3 (Doublesex- and mab-3-related transcription factor dmd-3)
- F59G1.4 (LisH domain-containing protein;VQ domain-containing protein)
- T21E12.5 (Guided entry of tail-anchored proteins factor 1)
- gapr-1 (Rho-GAP domain-containing protein)
- lin-46 (MoeA N-terminal and linker domain-containing protein)
- ulp-2 (Ubiquitin-like protease 2;Ubiquitin-like protease family profile domain-containing protein)
- sys-1 (Beta-catenin homolog sys-1)
- pst-1 (Adenosine 3'-phospho 5'-phosphosulfate transporter 1)

Phenotype: epithelial development variant
Any variation in the progression of the epithelia over time, from its formation to its mature state compared to control. This process involves autonomously generated changes in epidermal cell shape and position, and interactions with internal tissues, including the developing nervous system and body wall muscles to affect epidermal enclosure, cell intercalation, and epidermal elongation.
Identifier: WBPhenotype:0000701
Parent terms: is a epithelial system development variant
Child terms with annotated genes: epithelial cell fusion failure (3); hypodermis development variant (83)
